Organism: Rattus norvegicus
Source: miRDB v6.0
Method: targets predicted by MirTarget, scored from 50 to 100; a score above 80 is most likely real

Predicted targets, score 80 to 90 (2):
Clip1, Tex10

microRNA: rno-miR-598-3p
